Organism: Mus musculus
Source: Gene Ontology annotations
Aspect: biological process
Evidence codes: IEA electronic annotation; IGI genetic interaction; IMP mutant phenotype; ISO sequence orthology

Genes annotated directly (5):
- Pth (parathyroid hormone): acts upstream of or within, IGI with Flt3l PMID:21048959
- Hspd1 (heat shock protein 1 (chaperonin)): involved in, IEA
- Flt3l (FMS-like tyrosine kinase 3 ligand): acts upstream of or within, IGI with Pth PMID:21048959
- Lef1 (lymphoid enhancer binding factor 1): involved in, ISO
- Plk2 (polo like kinase 2): involved in, IMP (occurs in adult endothelial progenitor cell) PMID:27908889

Further genes annotated to more specific terms (1):
- Fgfr2 (fibroblast growth factor receptor 2)

GO term: negative regulation of apoptotic process in bone marrow cell
Any process that stops, prevents, or reduces the frequency, rate or extent of the occurrence or rate of cell death by apoptotic process in the bone marrow.
Identifier: GO:0071866
Synonyms: down regulation of apoptosis in bone marrow; down-regulation of apoptosis in bone marrow; downregulation of apoptosis in bone marrow; negative regulation of apoptotic process in bone marrow; negative regulation of bone marrow cell apoptosis; negative regulation of bone marrow cell programmed cell death by apoptosis
Parent terms: is a negative regulation of apoptotic process; is a regulation of apoptotic process in bone marrow cell
Regulates: negatively regulates apoptotic process in bone marrow cell
Child terms with annotated genes: fibroblast growth factor receptor signaling pathway involved in negative regulation of apoptotic process in bone marrow cell (1)
